# Solitary median maxillary central incisor

Organism: Homo sapiens
Source: Human Phenotype Ontology gene annotations

A single maxillary central incisor positioned in the midline with morphological symmetry of the crown and bordered by lateral incisors.

Genes with this phenotype in their diseases (31):
- ANKRD11 (ankyrin repeat domain 11): 16q24.3 microdeletion syndrome (ORPHA:261250, occasional)
- BCOR (BCL6 corepressor): Oculofaciocardiodental syndrome (ORPHA:2712, occasional)
- CDON (cell adhesion associated, oncogene regulated): Microform holoprosencephaly (ORPHA:280200, very frequent); Semilobar holoprosencephaly (ORPHA:220386, occasional); Midline interhemispheric variant of holoprosencephaly (ORPHA:93926, occasional); 2 more
- CNOT1 (CCR4-NOT transcription complex subunit 1): Pancreatic agenesis-holoprosencephaly syndrome (ORPHA:556955, occasional)
- CRIPTO (cripto, EGF-CFC family member): Microform holoprosencephaly (ORPHA:280200, very frequent); Semilobar holoprosencephaly (ORPHA:220386, occasional); Midline interhemispheric variant of holoprosencephaly (ORPHA:93926, occasional); 2 more
- CTNNB1 (catenin beta 1): Acrofacial dysostosis, Weyers type (ORPHA:952, very frequent)
- DISP1 (dispatched RND transporter family member 1): Microform holoprosencephaly (ORPHA:280200, very frequent); Semilobar holoprosencephaly (ORPHA:220386, occasional); Midline interhemispheric variant of holoprosencephaly (ORPHA:93926, occasional); 2 more
- DLL1 (delta like canonical Notch ligand 1): Microform holoprosencephaly (ORPHA:280200, very frequent); Semilobar holoprosencephaly (ORPHA:220386, occasional); Midline interhemispheric variant of holoprosencephaly (ORPHA:93926, occasional); 2 more
- EVC (EvC ciliary complex subunit 1): acrofacial dysostosis, Weyers type (OMIM:193530); Acrofacial dysostosis, Weyers type (ORPHA:952, very frequent)
- EVC2 (EvC ciliary complex subunit 2): acrofacial dysostosis, Weyers type (OMIM:193530); Acrofacial dysostosis, Weyers type (ORPHA:952, very frequent)
- FGF8 (fibroblast growth factor 8): Microform holoprosencephaly (ORPHA:280200, very frequent); Semilobar holoprosencephaly (ORPHA:220386, occasional); Midline interhemispheric variant of holoprosencephaly (ORPHA:93926, occasional); 2 more
- FGFR1 (fibroblast growth factor receptor 1): Microform holoprosencephaly (ORPHA:280200, very frequent); Semilobar holoprosencephaly (ORPHA:220386, occasional); Lobar holoprosencephaly (ORPHA:93924, very rare)
- FOXH1 (forkhead box H1): Microform holoprosencephaly (ORPHA:280200, very frequent); Semilobar holoprosencephaly (ORPHA:220386, occasional); Midline interhemispheric variant of holoprosencephaly (ORPHA:93926, occasional); 2 more
- GAS1 (growth arrest specific 1): Microform holoprosencephaly (ORPHA:280200, very frequent); Semilobar holoprosencephaly (ORPHA:220386, occasional); Midline interhemispheric variant of holoprosencephaly (ORPHA:93926, occasional); 2 more
- GLI2 (GLI family zinc finger 2): Microform holoprosencephaly (ORPHA:280200, very frequent); Semilobar holoprosencephaly (ORPHA:220386, occasional); holoprosencephaly 9 (OMIM:610829, 1/11); 3 more
- MID1 (midline 1): X-linked Opitz G/BBB syndrome (OMIM:300000, 1/7)
- NODAL (nodal growth differentiation factor): Microform holoprosencephaly (ORPHA:280200, very frequent); Semilobar holoprosencephaly (ORPHA:220386, occasional); Midline interhemispheric variant of holoprosencephaly (ORPHA:93926, occasional); 2 more
- PLCH1 (phospholipase C eta 1): Alobar holoprosencephaly (ORPHA:93925, occasional)
- PTCH1 (patched 1): Microform holoprosencephaly (ORPHA:280200, very frequent); Semilobar holoprosencephaly (ORPHA:220386, occasional); holoprosencephaly 7 (OMIM:610828, 2/12); 3 more
- SHH (sonic hedgehog signaling molecule): Microform holoprosencephaly (ORPHA:280200, very frequent); Semilobar holoprosencephaly (ORPHA:220386, occasional); solitary median maxillary central incisor syndrome (OMIM:147250, 100%); 4 more
- SIX3 (SIX homeobox 3): Microform holoprosencephaly (ORPHA:280200, very frequent); Semilobar holoprosencephaly (ORPHA:220386, occasional); holoprosencephaly 2 (OMIM:157170, 2/4); 3 more
- SMAD2 (SMAD family member 2): congenital heart defects, multiple types, 8, with or without heterotaxy (OMIM:619657, 1/1)
- SMC1A (structural maintenance of chromosomes 1A): developmental and epileptic encephalopathy, 85, with or without midline brain defects (OMIM:301044, 1/10); Semilobar holoprosencephaly (ORPHA:220386, occasional)
- STAG2 (STAG2 cohesin complex component): Holoprosencephaly 13, X-linked (OMIM:301043, 1/12); Semilobar holoprosencephaly (ORPHA:220386, occasional); Alobar holoprosencephaly (ORPHA:93925, occasional)
- STIL (STIL centriolar assembly protein): Semilobar holoprosencephaly (ORPHA:220386, occasional); Midline interhemispheric variant of holoprosencephaly (ORPHA:93926, occasional); Lobar holoprosencephaly (ORPHA:93924, very rare); 1 more
- SUFU (SUFU negative regulator of hedgehog signaling): Microform holoprosencephaly (ORPHA:280200, very frequent)
- TBC1D32 (TBC1 domain family member 32): Alsahan-Harris syndrome (OMIM:621307, 1/7)
- TGIF1 (TGFB induced factor homeobox 1): Microform holoprosencephaly (ORPHA:280200, very frequent); Semilobar holoprosencephaly (ORPHA:220386, occasional); Midline interhemispheric variant of holoprosencephaly (ORPHA:93926, occasional); 2 more
- TSHZ3 (teashirt zinc finger homeobox 3): 19q13.11 microdeletion syndrome (ORPHA:217346, occasional)
- ZIC2 (Zic family zinc finger 2): Microform holoprosencephaly (ORPHA:280200, very frequent); Semilobar holoprosencephaly (ORPHA:220386, occasional); Midline interhemispheric variant of holoprosencephaly (ORPHA:93926, occasional); 2 more
- ZRSR2 (zinc finger CCCH-type, RNA binding motif and serine/arginine rich 2): orofaciodigital syndrome 21 (OMIM:301132, 2/8)

Genes in whose patients this phenotype was looked for and not seen (2):
- NAV3 (neuron navigator 3): neurodevelopmental disorder with poor or absent speech, dysmorphic facies, and behavioral abnormalities (OMIM:621182, 0/5)
- STIL : microcephaly 7, primary, autosomal recessive (OMIM:612703, 0/3)

Identifier: HP:0006315
Synonyms: Only one upper front tooth; Single central incisor; Single central upper incisor; Single maxillary central incisor; Single median incisor; Single median maxillary incisor
Parent terms: is a Abnormal number of incisors
